# positive regulation of epithelial cell proliferation involved in wound healing

Organism: Homo sapiens
Source: Gene Ontology annotations
Aspect: biological process
Evidence codes: IBA biological aspect of ancestor; IDA direct assay; IEP expression pattern; IMP mutant phenotype; ISS sequence or structural similarity; NAS non-traceable author statement

Any process that activates or increases the rate or extent of epithelial cell proliferation, contributing to the restoration of integrity to a damaged tissue following an injury.

Genes annotated directly (9):
- FGF10 (fibroblast growth factor 10): involved in, NAS PMID:19152659
- JAML (junction adhesion molecule like): involved in, ISS
- WNT7A (Wnt family member 7A): involved in, IDA (occurs in corneal epithelial cell) PMID:15802269
- LRG1 (leucine rich alpha-2-glycoprotein 1): acts upstream of, IMP (occurs in skin epidermis) PMID:32887674
- LACRT (lacritin): involved in, IDA PMID:25530855
- ODAM (odontogenic, ameloblast associated): involved in, IEP PMID:25911094; IBA
- FZD7 (frizzled class receptor 7): involved in, IMP PMID:18313787
- CLDN1 (claudin 1): involved in, IMP (occurs in zone of skin) PMID:28412298
- MMP12 (matrix metallopeptidase 12): involved in, IDA (occurs in corneal epithelial cell) PMID:15802269

Identifier: GO:0060054
Parent terms: is a positive regulation of epithelial cell proliferation; part of wound healing
